NEURODEVELOPMENTAL DISORDER WITH EPILEPSY AND HYPOPLASIA OF THE CORPUS CALLOSUM
Rattus norvegicus, Rat Genome Database disease ontology annotations

Identifier: DOID:9009221
Synonyms: LNPK-RELATED CONDITION; NEDEHCC
Parent terms: is a epilepsy; is a Agenesis of Corpus Callosum; is a Neurodevelopmental Disorders
Evidence codes: ISO sequence orthology

Genes annotated directly (2):
- Lnp1 (leukemia NUP98 fusion partner 1): ISO from ClinVar
- Lnpk (lunapark, ER junction formation factor): ISO from OMIM; ISO from ClinVar PMID:25741868
